Bluetongue Infection
Homo sapiens, Harmonizome dataset DisGeNET Gene-Disease Associations

Link: https://www.disgenet.org/browser/0/1/0/C0005866
Set type: disease
Association: gene-disease associations curated from genetic association studies
Measurement: genetic association by data aggregation from genome-wide association and other genetic association studies

Genes (12):
EPHB2 IVNS1ABP MAPK1 KRAS IFNAR2 AHSG ALB HSP90AA1 CD40LG PTPN11 BCL2L10 IFNAR1
